Gene set: plexopathy
Species: Homo sapiens
Database: Harmonizome dataset DISEASES Text-mining Gene-Disease Association Evidence Scores
Set type: disease
Association: gene-disease associations from automated text-mining of biomedical literature
Measurement: association by text-mining

Genes (59):
- SEPTIN9 (septin 9)
- SEPTIN5 (septin 5)
- PMP22 (peripheral myelin protein 22)
- SEC14L1 (SEC14 like lipid binding 1)
- DNAH17 (dynein axonemal heavy chain 17)
- SEPTIN14 (septin 14)
- MPZ (myelin protein zero)
- SEPTIN11 (septin 11)
- RTKN (rhotekin)
- SRPX2 (sushi repeat containing protein X-linked 2)
- TTC39A (tetratricopeptide repeat domain 39A)
- SRSF2 (serine and arginine rich splicing factor 2)
- SEPTIN7 (septin 7)
- DPYSL5 (dihydropyrimidinase like 5)
- CRLF1 (cytokine receptor like factor 1)
- KCNK6 (potassium two pore domain channel subfamily K member 6)
- INA (internexin neuronal intermediate filament protein alpha)
- SEPTIN1 (septin 1)
- PRX (periaxin)
- GALR2 (galanin receptor 2)
- CAMP (cathelicidin antimicrobial peptide)
- NOTCH1 (notch receptor 1)
- SEMA3F (semaphorin 3F)
- AANAT (aralkylamine N-acetyltransferase)
- ALLC (allantoicase)
- GJB1 (gap junction protein beta 1)
- BLOC1S6 (biogenesis of lysosomal organelles complex 1 subunit 6)
- MTMR2 (myotubularin related protein 2)
- IGLL5 (immunoglobulin lambda like polypeptide 5)
- CST7 (cystatin F)
- WDR20 (WD repeat domain 20)
- AMPH (amphiphysin)
- EGR2 (early growth response 2)
- TK1 (thymidine kinase 1)
- SEMA3A (semaphorin 3A)
- SULT2B1 (sulfotransferase family 2B member 1)
- NMU (neuromedin U)
- GDNF (glial cell derived neurotrophic factor)
- AMD1 (adenosylmethionine decarboxylase 1)
- NFIC (nuclear factor I C)
- SPHK1 (sphingosine kinase 1)
- NFIX (nuclear factor I X)
- NRP1 (neuropilin 1)
- FOXL2 (forkhead box L2)
- RRM1 (ribonucleotide reductase catalytic subunit M1)
- WDFY2 (WD repeat and FYVE domain containing 2)
- SMUG1 (single-strand-selective monofunctional uracil-DNA glycosylase 1)
- VCL (vinculin)
- GAL (galanin and GMAP prepropeptide)
- DPT (dermatopontin)
- CYGB (cytoglobin)
- NF1 (neurofibromin 1)
- CALCA (calcitonin related polypeptide alpha)
- BDNF (brain derived neurotrophic factor)
- TAC1 (tachykinin precursor 1)
- EWSR1 (EWS RNA binding protein 1)
- MGP (matrix Gla protein)
- TIMP2 (TIMP metallopeptidase inhibitor 2)
- CBS (cystathionine beta-synthase)
